NFIB (nuclear factor I B)
Homo sapiens, ChEA3 tissue library, hematopoietic

Content: genes co-expressed with the factor in samples of this tissue

Co-expressed genes (300):
PTBP2, C1orf56, PPP1CB, PIGR, RGPD5, SKIL, MIDEAS, TOR1AIP2, FNIP1, DOCK5, ANKRD28, CARMIL1, MCTP1, IFITM3, EPHA1, RGS22, JAK3, OLFM3, MLLT3, PRXL2C, CD109, PEAR1, PSMB4, PPP3CA, LRRC75A,
WTAP, RP11-617J18.1, TMEM196, PRELP, RHOF, PAFAH1B2, MEIS1, NANOGNB, PZP, GOLIM4, IAH1, RICTOR, ADGRB3, RP11-15G8.1, LY6G5C, PTK2, SUMO1, PAQR7, CFI, ZNF544, CPNE8, WDR93, B3GALT5, ID2, RPS3AP47,
SET, S100A16, GRK7, SPAG1, MLXIPL, CFTR, IGSF1, MOGAT3, EIF2S3, ANKRD29, POPDC1, RP11-23E10.4, FIGN, ERN2, GUCY1B1, NOS2P3, GAN, SELP, RGPD6, LLPH, DNAAF3, YWHAQP5, EEF1A1P8, TRMT10B, AC123900.2,
THAP6, CEACAM5, SUSD6, TCF23, DNAJC28, TMEM191C, UBA6, CSMD3, NDE1P2, CYP7B1, SPARCL1, RP1-179N16.3, LLNLF-187D8.1, SLC28A2, TSC22D2, RPL23, C16orf54, FAM3A, GSTM1, CA13, CTD-3035D6.1, Z97634.3, NLGN4Y, PIWIL2, SAMD5,
CCDC38, LYPD8, PRTFDC1, FOXI3, BROX, SH3BGRL3, MORN3, SPOCK3, NPFFR1, EIF3E, MYCT1, WDR17, CHRD, ADAMTS7P4, OTUD6A, MIER1, FTLP10, HSP90AB3P, BMP7, RP1-278E11.3, MYH7B, DOK6, ZNF204P, PZP2P, VENTXP4,
NOG, CTC-543D15.1, OPHN1, HSF2BP, SNAPC1, TM4SF1, TTC3P1, CCDC175, INPP4B, CTC-308K20.3, PLXDC2, ZNF843, AC012454.4, LZTS1, RBM22P4, CCDC40, MKRN9P, SLC6A4, MCOLN3, LCOR, RPS18, FAM186A, EEF1A1P9, TRAPPC2, ARPC2,
MT-CYB, ZNF250, FER1L4, HAMP, IL17RD, SLC5A1, CTC-232P5.4, AC097523.1, SPMIP8, DAAM1, FAM3B, TGFB1I1, PROX1, MTND1P4, MPL, RP11-231P20.2, LRRC74B, MACROD2, AC129778.2, KCTD19, CCDC27, RPS11P7, RP11-134G8.6, CNTNAP5, SLC29A4,
LAYN, GPX2, BEST4, SEMA4F, HIF1A, SYP, ZNF221, EEF1A1P19, DMRTA1, TAS2R4, CDH9, SLC2A3, RP11-229P13.2, VMP1, SLC2A14, LEPROTL1, DUSP19, BZW1, MED12L, LRRTM2, CRABP1, EEF1A1P4, GREM2, RP11-597G23.1, CSNK1A1,
EEF1A1P6, P2RX3, MAS1, MTND1P3, ANGPT1, TMEM220, CGA, FGF12, SKP1, RP11-44F14.1, HRH1, KIRREL3, SRGAP2B, GLB1L3, TNNT2, ACBD7, G6PC3, PRKN, IRF2BPL, WDR31, SLC25A42, RO60, ETV3, EEF1A1P22, RPL21P122,
CELA2A, SLC30A2, RP11-390P2.2, KLHL35, TACC2, OR13I1P, ZNF382, FBLN7, CTRC, EEF1A1P11, RERG, MAPT, RP11-69L16.5, SULT2A1, RP11-382D8.5, RP13-198D9.4, ZMYM1, TTC16, CDC42BPA, FARP1, NKAIN2, EEF1A1P25, MTPAP, DDX3Y, PTP4A2P1,
MFAP2, MATN2, GGT6, SLC47A1, RGS18, LANCL3, LDLRAD1, HERC2P8, RPL7P23, MAGIX, GBP6, ANP32E, EEF1A1P13, HERC2P5, USHBP1, AC005176.2, TCEANC2, PPP6R3, LIMS1, ROBO4, AS3MT, RP11-452D2.2, IQANK1, GDPD1, EML1,
BMERB1, FAM171B, ASB18, RPS11, SLC12A8, HLA-DRB5, CCDC198, IPO5P1, CASP4, APOC1P1, RP11-58E21.1, ZNF674, SRGAP2, MUM1, CLU, PCDHGA1, MAPRE2, RP11-123C21.2, HTR2A, DNAJC18, EOGT, GPR4, PDE4C, GCNA, HMGN2P28
